# Rho guanyl-nucleotide exchange factor activity (GO:0005089)

Organism: Caenorhabditis elegans
Source: WormEnrichr library GO Molecular Function GeneRIF
Set type: genes linked to the term through PubMed papers that mention both

Genes (13):
mpz-1, cgef-1, cyk-4, chin-1, rhgf-2, unc-73, rhgf-1, vav-1, sphk-1, cdc-42, rho-1, unc-40, let-502
